PD170087
Homo sapiens, Probes & Drugs

Targets (8):
- CDK7 (cyclin dependent kinase 7): biochemical pActivity 5.46
- CDK2 (cyclin dependent kinase 2): cellular pActivity 6.85
- CCNH (cyclin H): biochemical pActivity 5.46
- MNAT1 (MNAT1 component of CDK activating kinase): biochemical pActivity 5.46
- CDK13 (cyclin dependent kinase 13): covalent
- CCNT1 (cyclin T1): biochemical pActivity 7.06
- CCNA1 (cyclin A1): cellular pActivity 6.85
- CDK9 (cyclin dependent kinase 9): biochemical pActivity 7.06
